Transcription factor: Map3k7 (mitogen-activated protein kinase kinase kinase 7)
Species: Mus musculus
Database: TFLink, small-scale evidence

Targets (1):
- Nfkb1 (nuclear factor of kappa light polypeptide gene enhancer in B cells 1, p105): inferred by curator [TRRUST]; PMID 29087512, 16186825
